Organism: Xenopus laevis
Source: Gene Ontology annotations
Aspect: molecular function
Evidence codes: IEA electronic annotation

Genes annotated directly (2):
- chit1.S: enables, IEA
- XB5763442.S: enables, IEA

GO term: chitinase activity
Catalysis of the hydrolysis of (1->4)-beta linkages of N-acetyl-D-glucosamine (GlcNAc) polymers of chitin and chitodextrins.
Identifier: GO:0004568
Parent terms: is a hydrolase activity, hydrolyzing O-glycosyl compounds
Child terms with annotated genes: endochitinase activity (2)
